PFOCR Pathways 2023
Organism: Homo sapiens
Source: Enrichr
Each entry lists genes read from a pathway figure of a published paper.

## PMC4564644 F1
Genes: CREB1, TPH2, NR1I3, CA1, BDNF, AGO2, SYP

## PMC7082326 F1
Genes: NLRP3, PTEN, NLRC4, HIF1A, TLR4, CFTR

## PMC4911124 F8
Genes: SFTPB, ISG20, POSTN, C1QA, AKAP12, DDAH2, SGTA, HNRNPAB

## PMC4568774 F1
Genes: ERCC1, EGF, BAD, XRCC1, BAX, TGFA, EGFR, RAF1

## PMC4568928 F1
Genes: RET, SRC, PTEN, BRAF, GRB2, MTOR

## PMC4569015 F2
Genes: E2F1, E2F2, CDK2, E2F3, E2F6, E2F7, E2F8

## PMC4570227 F4
Genes: FH, PC, DCT, PCX, HP, GLS, FLNB, CS

## PMC5671973 F1
Genes: MYD88, MAVS, CD4, TRAF6, IRF3, IRF7, TLR7, TLR3

## PMC4571721 F5
Genes: FAS, CRK, GRB2, JAK3, SHE, ITK

## PMC4720504 F1
Genes: APAF1, ATG4D, BAX, FADD, TNF

## PMC4074217 F5
Genes: MAVS, CAT, MFN2, NLRP3, BID

## PMC4573851 F1
Genes: FANCI, BLM, FANCM, FANCD2, ATR, ATRIP, FAAP24

## PMC4574301 F1
Genes: IL22, ADAM17, TTC7A, IL22B, COL7A1, IKBKG

## PMC4576203 F1
Genes: APC, TLE1, TAFAZZIN, AXIN2, FOXM1

## PMC4576203 F2
Genes: SIAH1, GSK3B, MZF1, APC, TAFAZZIN, NKX2-1, FOXM1

## PMC4576413 F3
Genes: KEAP1, CUL3, VHL, CUL2, CUL1, RBX1-PS, RBX1

## PMC4576673 F5
Genes: IL22, IL6, IL22B, AHR, VEGFA, PTGS2

## PMC3242418 F1
Genes: AR, TF, EGF, TGFA, HRG

## PMC7915495 F3
Genes: GSK3B, ERG, SFN, SIRT1, CGA, SIRT3

## PMC4578084 F5
Genes: MMP1, MMP2, CDH2, CDH1, CCN5, MMP9, MMP1A

## PMC4578651 F4
Genes: ZWILCH, BORA, AGO2, E2F2, DPY30, MYT1

## PMC4580090 F1
Genes: SRC, IL6, STAT3, EGFR, JAK2

## PMC4580488 F10
Genes: YAP1, ERBB3, NRG1, NRG2, HBEGF, EGFR

## PMC4581028 F1
Genes: RHEB, MYC, TP53, PTEN, TSC2, MDM2

## PMC4581242 F1
Genes: ENDOG, CLPP, YME1L1, HTRA2, NDUFB2, NRF1

## PMC6889432 F2
Genes: JAG1, VWF, ADAM10, DLL1, MIB1, RBPJ

## PMC4582071 F3
Genes: ABCB4, ABCC2, ABCB1, ABCB11, CEACAM5

## PMC4583820 F1
Genes: RELA, XIAP, TRADD, FADD, TRAF3, TRAF2, RIPK1, RELB

## PMC7056731 F1
Genes: LATS2, LATS1, EGF, RASSF5, TAFAZZIN, MST1, NF2

## PMC4584313 F2
Genes: SMO, SUFU, GLI2, GLI1, GLI3

## PMC4584349 F1
Genes: CBS, PC, BHMT, PCX, CTH, MTHFR

## PMC4585142 F3
Genes: AR, CIT, GALP, NADK, PTS

## PMC4585666 F1
Genes: MPG, CAD, MYB, AMT, MYC

## PMC6611515 F4
Genes: RBL1, CDC45, DBF4, ORC2, CDK4, ORC3, CDC25A

## PMC4586474 F3
Genes: TGFB1, IRAK1, AHR, TLR4, RELB, IDO1

## PMC4586789 F3
Genes: DHH, SHH, SMO, SUFU, IHH

## PMC4586799 F4a
Genes: DHH, GSK3B, SMO, SUFU, IHH

## PMC4271245 F7
Genes: SMAD3, TBX2, SMAD2, SMAD4, TBX3

## PMC4588066 F1
Genes: MOS, WEE1, APC, GPR3, CDK1, MYT1

## PMC4588911 F1
Genes: IL33, MYD88, TRAF6, IRAK1, IRAK4

